# PPP2R3A

Organism: Homo sapiens
Source: miEAA, miRTarBase mature

microRNAs (8):
- hsa-miR-4759
- hsa-miR-148b-3p
- hsa-miR-6778-3p
- hsa-miR-3169
- hsa-miR-150-5p
- hsa-miR-8083
- hsa-miR-6814-5p
- hsa-miR-3117-3p
